MAP3K6 (mitogen-activated protein kinase kinase kinase 6)
Homo sapiens, KEA3, HIPPIE library

Content: binding partners from HIPPIE

Interacting proteins (22):
PCDHA4, RNF123, HSP90AA1, PLEKHO2, MAP3K5, MAP3K6, YWHAG, XRCC5, ASPM, SHMT2, FBXW11, ERGIC2, PRKAB2, HSP90AB1, UBAC1, USP4, LIMD1, PRKAA2, TNFSF13B, FKBP5, CDC37, MAP2K6
